aura
Homo sapiens, Harmonizome dataset GeneRIF Biological Term Annotations

Set type: biological term
Association: gene-biological term associations from literature-supported statements describing functions of genes
Measurement: association by literature curation

Genes (44):
ACE, ACTB, ATP1A2, AURKA, CACNA1A, CALCA, CDC25B, CEP192, CFL1, CTLA4, DRD4, EDN1, EDNRA, EDNRB, ESR1, GRIA1, HCRTR1, HLA-DRB1, HTR1A, HTR1D, HTR2A, HTR2C, INSR, IRX4, ITGB3,
KCNK18, LDLR, LGI1, LIMK1, LTA, MEPE, MTHFR, MTRR, NEDD9, NOS2, NOS3, NPM1, PRRT2, SLC6A3, SLC6A4, TNF, TRPV1, TRPV3, VDR
